Organism: Bos taurus
Source: Gene Ontology annotations
Aspect: biological process
Further genes annotated only to more specific terms: 315
Evidence codes: IBA biological aspect of ancestor; IEA electronic annotation; ISS sequence or structural similarity

Genes annotated directly (5):
- CRB2 (crumbs cell polarity complex component 2): involved in, ISS (happens during gastrulation); IEA
- HEY1 (hes related family bHLH transcription factor with YRPW motif 1): involved in, IEA; IBA
- NXN (nucleoredoxin): involved in, ISS; IEA
- SLC2A10 (solute carrier family 2 member 10): involved in, IBA; IEA
- SLC2A12 (solute carrier family 2 member 12): involved in, IBA

Genes annotated directly: involved in, IEA (5):
- HEY2 (hes related family bHLH transcription factor with YRPW motif 2)
- HEYL (hes related family bHLH transcription factor with YRPW motif like)
- HSPG2 (heparan sulfate proteoglycan 2)
- LAMA1 (laminin subunit alpha 1)
- SLIT2 (slit guidance ligand 2)

GO term: circulatory system development
The process whose specific outcome is the progression of the circulatory system over time, from its formation to the mature structure. The circulatory system is the organ system that passes nutrients (such as amino acids and electrolytes), gases, hormones, blood cells, etc. to and from cells in the body to help fight diseases and help stabilize body temperature and pH to maintain homeostasis.
Identifier: GO:0072359
Parent terms: is a system development; is a animal gross anatomical part developmental process
Child terms with annotated genes: vasculature development (181); heart development (188)
